Organism: Homo sapiens
Source: ChEA3 tissue library, heart
Content: genes co-expressed with the factor in samples of this tissue

Co-expressed genes (300):
ZNF473, HEATR6, NUP153, UTP20, NUP155, TOPBP1, SP1, MED1, BRAP, DDX20, POLR3B, SLC35B4, ZNF134, ZNF644, REST, RBM12, RNF34, SENP5, ARID2, ZNF623, MPHOSPH9, URB2, TLK2, ICE1, WDCP,
SETD2, WDR35, POLR3C, KIAA0753, GEN1, CCDC77, QSER1, BAZ1B, WAPL, SMARCAD1, LIN54, JADE3, DDX18, ZSCAN25, DDX52, TTC17, ZNF85, ZNF207, ACACA, SENP1, EIF4G2, TTI1, CHD8, ZFYVE9, ZNF92,
SUDS3, PSTK, RBBP8, KANSL2, ATP6V0A2, DDX55, LUZP1, HIVEP1, ZNF195, NUP50, ZBTB34, CSE1L, MCM8, POGK, LRP6, PWWP2A, VEZT, LARS1, ZBTB24, CAPRIN1, BLTP3B, TMEM184C, GDI2, RFC5, INTS2,
DCLRE1B, CCNJ, NEMP1, CCDC6, CKAP5, MEX3C, TAF2, NCBP1, ZW10, SLX4IP, RNF38, SLC30A6, ZSWIM6, MTMR2, TRMT11, PALS1, POLR2D, MIS12, JMJD1C, CTNND1, CDC23, RBL1, ZDHHC13, AASDH, NIPBL,
ZKSCAN4, ZNF669, SRFBP1, ZNF551, ZNF708, ZBTB33, MAPK8, ZNF124, HLCS, DCLRE1A, ZNF678, WDR20, TNKS, RNGTT, ZSCAN12, ANAPC1, CNOT1, SUV39H2, PGBD1, CRNKL1, RAD54L2, FAM234B, ASF1A, ATF2, PPP4R3A,
TOPORS, WDR75, C4orf46, DESI2, XRCC5, FIRRM, TDG, ZNF318, ZNF518B, RFWD3, ZNF627, DHX8, HMGXB4, ZDBF2, RCOR1, NOC3L, ZNF660, ICE2, MED17, PIK3R4, EPC2, POLR1B, PRDM10, NAA35, ZIK1,
MAK16, ZFR, TMED8, WDR43, U2SURP, NUP98, AHCTF1, TCF12, TAF1B, ZSCAN22, NUP58, PIK3C3, ALG8, SYNRG, CCNT2, ACTL6A, CENPC, RANBP2, ZNF180, ETV3, RIMOC1, POLR3F, ZNF749, APAF1, CSNK2A2,
DDIAS, ZBTB49, FARP2, PPP4R1, MSL2, ZKSCAN5, ZNF606, ARHGAP32, XRN2, LPIN2, CDK6, CPSF6, ZNF823, ZSCAN9, ZNF16, PAXIP1, S100PBP, KDM6A, BMPR1A, ZNF416, BTBD7, RAPGEF6, ZNF614, RNF111, CPAP,
TASP1, KIF18A, RFC3, TTC27, CTCF, ERI2, TCF20, SMC3, SGPL1, ZNF480, ZMYM4, ZNF93, TJP1, ZBTB6, MID1, SPIN1, RAD18, SDAD1, ZGRF1, HAUS6, MED23, GPATCH2, ZNF557, CRKL, ZNF507,
DNAJC16, YAE1, ZNF254, ADGRL2, ZNF43, FUBP1, NDC1, SIN3A, NUP205, FBXO5, CASP2, RBBP9, SCAF8, POFUT3, LEMD3, BTF3L4, EBLN2, STIL, SKIL, TRIM5, NFYA, MAP2K4, MTNAP1, TPP2, ANKRD17,
PDS5B, WDR5B, ZBED4, ZNHIT6, CSPP1, SUPT20H, TP53BP1, ANGEL2, IPO9, ZNF714, ZSCAN16, UMPS, USP7, DCTN5, SELENOI, ZNF616, RBM26, SIMC1, WDR19, ABHD17B, RBAK, OTUD3, GTF2H3, SEC24B, ZNF426,
PCGF6, BDP1, DICER1, XPO7, TPR, EIF2S1, RNFT2, TET3, NOL9, ARFGEF1, BRIP1, CSTF1, GINS1, SCYL3, RFX7, BPNT2, GEMIN5, SLBP, SNX5, PDSS1, ZNF329, RASSF8, ZBTB39, ZSCAN29, METTL2A

Transcription factor: ZNF35 (zinc finger protein 35)
